# CAAX-protein geranylgeranyltransferase activity

Organism: Homo sapiens
Source: Harmonizome dataset GO Molecular Function Annotations 2023
Set type: molecular function
Association: gene-molecular function associations from curated gene annotations
Measurement: association by literature curation

Catalysis of the reaction: geranylgeranyl diphosphate + protein-cysteine = S-geranylgeranyl-protein + diphosphate. This reaction is the formation of a thioether linkage between the C-1 atom of the geranylgeranyl group and a cysteine residue fourth from the C-terminus of the protein. The protein substrates have the C-terminal sequence CA1A2X, where the terminal residue, X, is preferably leucine and A2 should not be aromatic. Known substrates include most g-subunits of heterotrimeric G proteins and Ras-related GTPases such as members of the Ras and Rac/Rho families. (Gene Ontology, GO_0004662)

Genes (2):
- PGGT1B (protein geranylgeranyltransferase type I subunit beta)
- FNTA (farnesyltransferase, CAAX box, subunit alpha)

Link: http://amigo.geneontology.org/amigo/term/GO:0004662
